NR2F1 (nuclear receptor subfamily 2 group F member 1)
Homo sapiens, ChEA3 tissue library, lung

Content: genes co-expressed with the factor in samples of this tissue

Co-expressed genes (300):
TBX2, ADGRA2, PCDHGC3, MXRA8, TBX5, BACE1, DACT1, FBLN5, INPPL1, NPR2, TIMP2, KANK2, PCDHGB7, TCF21, RNF182, MRC2, EMILIN1, FOXF2, DCHS1, NFIX, TMEM47, NDN, DAZ1, DAZ4, ZBTB47,
HOXB3, GPSM1, LAMB2, EHD2, NES, SCARF2, RECK, KLHL14, ARHGEF17, ZC3H7B, ADAMTS2, SGCB, ARMCX2, NID1, ZCCHC24, FSTL1, EFEMP2, LAMA4, EDNRA, COL16A1, RASL12, NR2F2, SSC5D, COL6A2, ADD1,
PDGFRB, DDR2, FZD1, DAZ2, CSDC2, MMP2, NGB, RAB23, COL6A3, LRP1, CLIC4, TBX3, ADAMTS7, ADAMTS1, CNRIP1, PDGFRA, MAGED4B, GPRASP2, FERMT2, PCDH18, SSTR1, SERPINH1, LTBP2, COL4A2, COL1A2,
CTIF, CNTNAP1, RBFOX2, MAP4, P3H3, ARHGEF40, PIP4K2B, ZFTA, TBX4, EPB41L2, SMTN, SYDE1, LTBP1, ANO4, FIBIN, COL5A3, NYNRIN, FBXL7, TMEM119, FAM162B, MARVELD1, FBLN1, LTBP4, HGF, PEG3,
PRKACA, PLPP3, DIP2C, MMP14, TMEM98, PKD2, FBN1, QSOX1, MYLK, ARHGEF25, CCDC50, ADAMTS5, YAP1, PCOLCE, SEMA6A, APP, CAVIN1, WLS, HIC1, LHFPL6, MOXD1, COL6A1, CSPG4, IPO8, PARVA,
ADCY6, SELENON, SLC12A4, SEPTIN8, EFS, SCARB2, PODN, SVEP1, COL4A1, DKK3, SKI, DAAM2, TENM3, TNPO2, DCN, CLIP3, DCTN1, LAMP1, FKBP9, NCAM2, NAB2, C21orf140, PDZRN3, SLC2A10, TAGLN,
MRAS, RGMB, ADAMTS8, PTK7, SORBS3, NID2, CTDSP2, RHOJ, SPANXN2, FZD7, PHF2, CD248, THRA, TNFRSF19, TEK, OSR1, SH3RF3, RP3-422G23.4, MFGE8, TAOK2, VSTM4, BECN2, HEG1, LOXL1, RP1-152L7.5,
GJC2, SLC39A13, COL12A1, PURG, PHLDB1, ZNF608, ENG, NDST1, COL1A1, TRPA1, GDF10, ATP8B2, LAMB1, B3GNT9, VASH1, DENND2A, SGCG, CPED1, LZTS2, DACH1, LRCH2, GAS6, ZHX3, CACNA2D1, HLX,
FN1, TEAD2, CALD1, ABL1, ADGRL2, VASN, PLPPR4, TIMP3, FAM171A2, TNS2, MOCS1, PEA15, C14orf132, TEAD3, TRAM2, BAALC, KCTD16, SPECC1L, ANTXR1, DYNC1LI2, SPON1, TPM4, KCNA1, MYH10, HEPH,
TWSG1, CDH11, ZDHHC8, C6orf89, C5orf24, MAMDC2, DVL3, FOXL1, ARMCX4, EDIL3, MYL9, HOXB4, AHRR, CDO1, KCTD10, DMPK, ANGPTL2, ROR2, PKD1, TBC1D2B, COL5A1, PRICKLE2, CABLES1, BGN, MTSS2,
ADAMTSL1, LMOD1, MXRA7, PRDM6, PNMA8B, ADH1B, MEST, POFUT2, CNN3, PTH1R, TRIL, WIZ, AC008522.1, FGFR1, GNB4, COL3A1, MAP1B, PCDHGA9, RTL5, SCGN, PRKG1, MYMK, ITGA8, PALM2AKAP2, KIRREL1,
THSD1, SP7, PABPC5, CHRM2, C1R, ATP2B4, B4GAT1, PALLD, VWA5B2, ZNF503, TSPAN9, RAI2, RHBDF1, SHC3, FAM171A1, C1QTNF5, SMAD9, ELAVL2, EXT1, ARVCF, MICAL2, TMEM26, PAM, SPIN1, CXCL12
